# paralysis

Organism: Homo sapiens
Source: Harmonizome dataset HPO Gene-Disease Associations
Set type: phenotype
Association: gene-phenotype associations by mapping disease genes to disease phenotypes
Measurement: association by data aggregation

Paralysis of voluntary muscles means loss of contraction due to interruption of one or more motor pathways from the brain to the muscle fibers. Although the word paralysis is often used interchangeably to mean either complete or partial loss of muscle strength, it is preferable to use paralysis or plegia for complete or severe loss of muscle strength, and paresis for partial or slight loss. Motor paralysis results from deficits of the upper motor neurons (corticospinal, corticobulbar, or subcorticospinal). Motor paralysis is often accompanied by an impairment in the facility of movement. (Human Phenotype Ontology, HP_0003470)

Genes (15):
ALAD, ALOX12B, CA2, CACNA1S, FAH, GM2A, HMBS, KCNJ2, PDCD10, POLG, SCN4A, SLC12A3, SLC25A19, SLC2A1, SLC4A1

Link: http://compbio.charite.de/hpoweb/showterm?id=HP:0003470
